Compound: ML193 Analog
Species: Homo sapiens
Database: Probes & Drugs

Targets (9):
- MEN1 (menin 1): biochemical pActivity 4.9
- ALDH1A1 (aldehyde dehydrogenase 1 family member A1): biochemical pActivity 4.65
- KMT2A (lysine methyltransferase 2A): biochemical pActivity 4.9
- LMNA (lamin A/C): biochemical pActivity 4.5
- KDM4E (lysine demethylase 4E): biochemical pActivity 4.45
- HTT (huntingtin): biochemical pActivity 5.6
- PTPN11 (protein tyrosine phosphatase non-receptor type 11): biochemical pActivity 4.95
- RORC (RAR related orphan receptor C): biochemical pActivity 4.9
- CNR1 (cannabinoid receptor 1): biochemical pActivity 5.31
